Structure: developing satellite glial cell
Species: Drosophila melanogaster
Database: Alliance of Genome Resources curated wild-type expression
Description: Glial cell that is in the process of becoming an adult satellite glial cell (Edwards et al., 2012). The two different populations of adult satellite glia arise from different larval precursors (Edwards et al., 2012).
Identifier: FBbt:00100509
Parent terms: is a CNS glial cell

Genes expressed here (3):
- Ntan1 (N-terminal amidohydrolase 1): (pupal stage, in situ reporter) PMID:22351615
- nrv2 (nervana 2): (pupal stage P7, in situ reporter) PMID:22351615
- Gli (Gliotactin): (pupal stage, in situ reporter) PMID:22351615
